Organism: Homo sapiens
Source: GTRD 20.06 (part 2 of 4)
Method: at least one ChIP-seq meta-cluster of the factor in the promoter, -1000 to +100 bp from the transcription start site

Bound genes, continued:
ENSG00000159247 ENSG00000162840 ENSG00000163156 ENSG00000164053 ENSG00000166272 ENSG00000166848 ENSG00000169084 ENSG00000169093 ENSG00000170919 ENSG00000171570 ENSG00000172014 ENSG00000174840 ENSG00000175170 ENSG00000176124 ENSG00000176222 ENSG00000176912 ENSG00000176933 ENSG00000177738 ENSG00000177822 ENSG00000178882 ENSG00000180071 ENSG00000180385 ENSG00000181135 ENSG00000181222 ENSG00000182057
ENSG00000183148 ENSG00000183514 ENSG00000184220 ENSG00000186184 ENSG00000186301 ENSG00000186369 ENSG00000186448 ENSG00000186854 ENSG00000186940 ENSG00000188002 ENSG00000188086 ENSG00000188185 ENSG00000188223 ENSG00000196096 ENSG00000196295 ENSG00000196605 ENSG00000196741 ENSG00000196826 ENSG00000196951 ENSG00000197536 ENSG00000197912 ENSG00000197943 ENSG00000198948 ENSG00000203321 ENSG00000203441
ENSG00000203546 ENSG00000203706 ENSG00000203709 ENSG00000203761 ENSG00000203804 ENSG00000204055 ENSG00000204060 ENSG00000204685 ENSG00000204709 ENSG00000204860 ENSG00000205464 ENSG00000205534 ENSG00000205794 ENSG00000206120 ENSG00000206417 ENSG00000206549 ENSG00000212127 ENSG00000212978 ENSG00000213025 ENSG00000213160 ENSG00000213297 ENSG00000213888 ENSG00000213904 ENSG00000214145 ENSG00000214189
ENSG00000214288 ENSG00000214347 ENSG00000214439 ENSG00000214546 ENSG00000214796 ENSG00000214826 ENSG00000214900 ENSG00000215067 ENSG00000215154 ENSG00000215177 ENSG00000215237 ENSG00000215447 ENSG00000215464 ENSG00000215790 ENSG00000215878 ENSG00000215900 ENSG00000216621 ENSG00000216775 ENSG00000217041 ENSG00000217801 ENSG00000218027 ENSG00000218586 ENSG00000219993 ENSG00000220412 ENSG00000220804
ENSG00000221990 ENSG00000223398 ENSG00000223473 ENSG00000223478 ENSG00000223485 ENSG00000223508 ENSG00000223635 ENSG00000223725 ENSG00000223734 ENSG00000223745 ENSG00000223768 ENSG00000223797 ENSG00000224043 ENSG00000224086 ENSG00000224157 ENSG00000224311 ENSG00000224321 ENSG00000224334 ENSG00000224358 ENSG00000224366 ENSG00000224418 ENSG00000224467 ENSG00000224505 ENSG00000224616 ENSG00000224647
ENSG00000224806 ENSG00000224897 ENSG00000224988 ENSG00000225039 ENSG00000225138 ENSG00000225173 ENSG00000225205 ENSG00000225264 ENSG00000225302 ENSG00000225398 ENSG00000225407 ENSG00000225446 ENSG00000225506 ENSG00000225511 ENSG00000225760 ENSG00000225850 ENSG00000225880 ENSG00000225975 ENSG00000225979 ENSG00000225981 ENSG00000226074 ENSG00000226200 ENSG00000226239 ENSG00000226355 ENSG00000226419
ENSG00000226435 ENSG00000226445 ENSG00000226472 ENSG00000226510 ENSG00000226570 ENSG00000226604 ENSG00000226644 ENSG00000226659 ENSG00000226747 ENSG00000226803 ENSG00000226819 ENSG00000226853 ENSG00000226856 ENSG00000226864 ENSG00000226954 ENSG00000226964 ENSG00000227036 ENSG00000227068 ENSG00000227110 ENSG00000227141 ENSG00000227203 ENSG00000227398 ENSG00000227492 ENSG00000227540 ENSG00000227543
ENSG00000227589 ENSG00000227702 ENSG00000227775 ENSG00000227790 ENSG00000227799 ENSG00000227946 ENSG00000228043 ENSG00000228169 ENSG00000228175 ENSG00000228201 ENSG00000228265 ENSG00000228274 ENSG00000228283 ENSG00000228293 ENSG00000228322 ENSG00000228323 ENSG00000228327 ENSG00000228350 ENSG00000228393 ENSG00000228432 ENSG00000228616 ENSG00000228624 ENSG00000228750 ENSG00000228782 ENSG00000228917
ENSG00000229204 ENSG00000229291 ENSG00000229388 ENSG00000229539 ENSG00000229582 ENSG00000229647 ENSG00000229652 ENSG00000229715 ENSG00000229766 ENSG00000229862 ENSG00000229931 ENSG00000229947 ENSG00000229970 ENSG00000230021 ENSG00000230084 ENSG00000230091 ENSG00000230104 ENSG00000230157 ENSG00000230185 ENSG00000230337 ENSG00000230385 ENSG00000230415 ENSG00000230482 ENSG00000230530 ENSG00000230555
ENSG00000230641 ENSG00000230658 ENSG00000230695 ENSG00000230866 ENSG00000230910 ENSG00000230955 ENSG00000231154 ENSG00000231170 ENSG00000231188 ENSG00000231294 ENSG00000231304 ENSG00000231471 ENSG00000231648 ENSG00000231711 ENSG00000231770 ENSG00000231793 ENSG00000231808 ENSG00000231840 ENSG00000231856 ENSG00000231909 ENSG00000231991 ENSG00000232063 ENSG00000232065 ENSG00000232098 ENSG00000232104
ENSG00000232202 ENSG00000232480 ENSG00000232504 ENSG00000232909 ENSG00000232912 ENSG00000233058 ENSG00000233203 ENSG00000233246 ENSG00000233509 ENSG00000233723 ENSG00000233806 ENSG00000233825 ENSG00000233858 ENSG00000233871 ENSG00000233937 ENSG00000234233 ENSG00000234494 ENSG00000234509 ENSG00000234571 ENSG00000234688 ENSG00000234695 ENSG00000234784 ENSG00000235013 ENSG00000235021 ENSG00000235058
ENSG00000235102 ENSG00000235151 ENSG00000235159 ENSG00000235354 ENSG00000235408 ENSG00000235790 ENSG00000235910 ENSG00000235911 ENSG00000235944 ENSG00000236021 ENSG00000236056 ENSG00000236153 ENSG00000236200 ENSG00000236269 ENSG00000236514 ENSG00000236519 ENSG00000236542 ENSG00000236677 ENSG00000236869 ENSG00000236936 ENSG00000237004 ENSG00000237021 ENSG00000237054 ENSG00000237193 ENSG00000237276
ENSG00000237436 ENSG00000237753 ENSG00000237854 ENSG00000237879 ENSG00000237945 ENSG00000237980 ENSG00000238045 ENSG00000238132 ENSG00000238164 ENSG00000238166 ENSG00000238279 ENSG00000238287 ENSG00000238290 ENSG00000238344 ENSG00000239445 ENSG00000239523 ENSG00000239828 ENSG00000239899 ENSG00000239969 ENSG00000239985 ENSG00000240050 ENSG00000240429 ENSG00000240790 ENSG00000240875 ENSG00000241754
ENSG00000242073 ENSG00000242242 ENSG00000242337 ENSG00000243243 ENSG00000243479 ENSG00000244036 ENSG00000244239 ENSG00000244265 ENSG00000244286 ENSG00000244513 ENSG00000244573 ENSG00000244619 ENSG00000244627 ENSG00000244879 ENSG00000245281 ENSG00000245322 ENSG00000245526 ENSG00000245552 ENSG00000245694 ENSG00000245750 ENSG00000245904 ENSG00000245910 ENSG00000245958 ENSG00000246250 ENSG00000246263
ENSG00000246323 ENSG00000246560 ENSG00000246889 ENSG00000246982 ENSG00000247324 ENSG00000247699 ENSG00000247735 ENSG00000248101 ENSG00000248121 ENSG00000248334 ENSG00000248668 ENSG00000248821 ENSG00000248925 ENSG00000248993 ENSG00000248996 ENSG00000249069 ENSG00000249141 ENSG00000249216 ENSG00000249237 ENSG00000249494 ENSG00000249572 ENSG00000249673 ENSG00000249679 ENSG00000249738 ENSG00000249740
ENSG00000249743 ENSG00000249773 ENSG00000249820 ENSG00000249846 ENSG00000249852 ENSG00000249898 ENSG00000250159 ENSG00000250257 ENSG00000250264 ENSG00000250299 ENSG00000250600 ENSG00000250629 ENSG00000250634 ENSG00000250644 ENSG00000250770 ENSG00000250815 ENSG00000250938 ENSG00000251079 ENSG00000251151 ENSG00000251161 ENSG00000251298 ENSG00000251396 ENSG00000251445 ENSG00000251535 ENSG00000251569
ENSG00000251604 ENSG00000251670 ENSG00000251680 ENSG00000252139 ENSG00000252211 ENSG00000252839 ENSG00000253133 ENSG00000253172 ENSG00000253320 ENSG00000253445 ENSG00000253549 ENSG00000253552 ENSG00000253553 ENSG00000253603 ENSG00000253618 ENSG00000253669 ENSG00000253695 ENSG00000253720 ENSG00000253893 ENSG00000253917 ENSG00000253997 ENSG00000254010 ENSG00000254054 ENSG00000254314 ENSG00000254333
ENSG00000254348 ENSG00000254363 ENSG00000254483 ENSG00000254552 ENSG00000254553 ENSG00000254610 ENSG00000254635 ENSG00000254678 ENSG00000254692 ENSG00000254699 ENSG00000254732 ENSG00000254791 ENSG00000254854 ENSG00000254860 ENSG00000254929 ENSG00000255045 ENSG00000255054 ENSG00000255073 ENSG00000255121 ENSG00000255136 ENSG00000255139 ENSG00000255145 ENSG00000255198 ENSG00000255254 ENSG00000255270
ENSG00000255292 ENSG00000255339 ENSG00000255439 ENSG00000255507 ENSG00000255508 ENSG00000255513 ENSG00000255533 ENSG00000255568 ENSG00000255835 ENSG00000255921 ENSG00000255966 ENSG00000256004 ENSG00000256028 ENSG00000256030 ENSG00000256073 ENSG00000256100 ENSG00000256164 ENSG00000256206 ENSG00000256377 ENSG00000256407 ENSG00000256500 ENSG00000256514 ENSG00000256540 ENSG00000256566 ENSG00000256591
ENSG00000256594 ENSG00000256632 ENSG00000256646 ENSG00000256825 ENSG00000256861 ENSG00000256950 ENSG00000256966 ENSG00000257052 ENSG00000257135 ENSG00000257155 ENSG00000257221 ENSG00000257252 ENSG00000257303 ENSG00000257327 ENSG00000257355 ENSG00000257433 ENSG00000257489 ENSG00000257531 ENSG00000257649 ENSG00000257767 ENSG00000257800 ENSG00000257830 ENSG00000257839 ENSG00000257921 ENSG00000258017
ENSG00000258072 ENSG00000258101 ENSG00000258179 ENSG00000258186 ENSG00000258256 ENSG00000258311 ENSG00000258384 ENSG00000258457 ENSG00000258465 ENSG00000258503 ENSG00000258539 ENSG00000258568 ENSG00000258569 ENSG00000258633 ENSG00000258653 ENSG00000258655 ENSG00000258658 ENSG00000258665 ENSG00000258674 ENSG00000258677 ENSG00000258691 ENSG00000258704 ENSG00000258748 ENSG00000258790 ENSG00000258881
ENSG00000258924 ENSG00000258957 ENSG00000258999 ENSG00000259023 ENSG00000259066 ENSG00000259115 ENSG00000259132 ENSG00000259164 ENSG00000259171 ENSG00000259205 ENSG00000259215 ENSG00000259269 ENSG00000259316 ENSG00000259319 ENSG00000259347 ENSG00000259467 ENSG00000259522 ENSG00000259564 ENSG00000259595 ENSG00000259685 ENSG00000259717 ENSG00000259784 ENSG00000259788 ENSG00000259827 ENSG00000259843
ENSG00000259863 ENSG00000259867 ENSG00000259943 ENSG00000260000 ENSG00000260018 ENSG00000260057 ENSG00000260081 ENSG00000260101 ENSG00000260148 ENSG00000260170 ENSG00000260173 ENSG00000260213 ENSG00000260219 ENSG00000260233 ENSG00000260249 ENSG00000260274 ENSG00000260281 ENSG00000260282 ENSG00000260342 ENSG00000260350 ENSG00000260352 ENSG00000260411 ENSG00000260430 ENSG00000260475 ENSG00000260493
ENSG00000260498 ENSG00000260519 ENSG00000260526 ENSG00000260537 ENSG00000260545 ENSG00000260565 ENSG00000260572 ENSG00000260608 ENSG00000260622 ENSG00000260657 ENSG00000260669 ENSG00000260702 ENSG00000260729 ENSG00000260735 ENSG00000260774 ENSG00000260778 ENSG00000260874 ENSG00000260889 ENSG00000260923 ENSG00000260927 ENSG00000260992 ENSG00000261002 ENSG00000261029 ENSG00000261045 ENSG00000261067
ENSG00000261071 ENSG00000261147 ENSG00000261202 ENSG00000261215 ENSG00000261420 ENSG00000261431 ENSG00000261439 ENSG00000261485 ENSG00000261514 ENSG00000261553 ENSG00000261575 ENSG00000261595 ENSG00000261717 ENSG00000261832 ENSG00000261884 ENSG00000261886 ENSG00000262000 ENSG00000262097 ENSG00000262099 ENSG00000262304 ENSG00000262481 ENSG00000262633 ENSG00000262660 ENSG00000262691 ENSG00000262810
ENSG00000262879 ENSG00000263020 ENSG00000263063 ENSG00000263212 ENSG00000263293 ENSG00000263370 ENSG00000263627 ENSG00000263709 ENSG00000263809 ENSG00000263884 ENSG00000263963 ENSG00000264057 ENSG00000264148 ENSG00000264187 ENSG00000264300 ENSG00000264488 ENSG00000264538 ENSG00000264545 ENSG00000264575 ENSG00000264668 ENSG00000264772 ENSG00000264920 ENSG00000265008 ENSG00000265257 ENSG00000265451
ENSG00000265690 ENSG00000265818 ENSG00000266149 ENSG00000266202 ENSG00000266302 ENSG00000266441 ENSG00000266473 ENSG00000266824 ENSG00000266865 ENSG00000266904 ENSG00000266905 ENSG00000266929 ENSG00000266950 ENSG00000266969 ENSG00000267001 ENSG00000267002 ENSG00000267022 ENSG00000267036 ENSG00000267110 ENSG00000267120 ENSG00000267140 ENSG00000267144 ENSG00000267173 ENSG00000267174 ENSG00000267179
ENSG00000267188 ENSG00000267191 ENSG00000267228 ENSG00000267261 ENSG00000267268 ENSG00000267278 ENSG00000267280 ENSG00000267282 ENSG00000267314 ENSG00000267321 ENSG00000267322 ENSG00000267334 ENSG00000267340 ENSG00000267348 ENSG00000267360 ENSG00000267375 ENSG00000267383 ENSG00000267416 ENSG00000267422 ENSG00000267475 ENSG00000267477 ENSG00000267530 ENSG00000267552 ENSG00000267581 ENSG00000267598
ENSG00000267676 ENSG00000267699 ENSG00000267740 ENSG00000267751 ENSG00000267764 ENSG00000267778 ENSG00000267827 ENSG00000267852 ENSG00000267858 ENSG00000267905 ENSG00000267986 ENSG00000268061 ENSG00000268107 ENSG00000268133 ENSG00000268163 ENSG00000268173 ENSG00000268186 ENSG00000268230 ENSG00000268266 ENSG00000268364 ENSG00000268400 ENSG00000268643 ENSG00000268744 ENSG00000268750 ENSG00000268784
ENSG00000268790 ENSG00000268858 ENSG00000268870 ENSG00000268889 ENSG00000269014 ENSG00000269026 ENSG00000269038 ENSG00000269107 ENSG00000269139 ENSG00000269388 ENSG00000269476 ENSG00000269514 ENSG00000269533 ENSG00000269590 ENSG00000269646 ENSG00000269749 ENSG00000269859 ENSG00000269921 ENSG00000269961 ENSG00000270024 ENSG00000270136 ENSG00000270177 ENSG00000270299 ENSG00000270412 ENSG00000270419
ENSG00000270607 ENSG00000270673 ENSG00000270761 ENSG00000270775 ENSG00000270876 ENSG00000270982 ENSG00000271002 ENSG00000271040 ENSG00000271099 ENSG00000271180 ENSG00000271215 ENSG00000271335 ENSG00000271380 ENSG00000271443 ENSG00000271538 ENSG00000271616 ENSG00000271727 ENSG00000271741 ENSG00000271784 ENSG00000271849 ENSG00000271853 ENSG00000271855 ENSG00000271888 ENSG00000271938 ENSG00000271949
ENSG00000271980 ENSG00000271991 ENSG00000272057 ENSG00000272081 ENSG00000272086 ENSG00000272104 ENSG00000272145 ENSG00000272162 ENSG00000272172 ENSG00000272192 ENSG00000272195 ENSG00000272205 ENSG00000272259 ENSG00000272269 ENSG00000272273 ENSG00000272277 ENSG00000272438 ENSG00000272523 ENSG00000272524 ENSG00000272525 ENSG00000272556 ENSG00000272562 ENSG00000272617 ENSG00000272645 ENSG00000272647
ENSG00000272657 ENSG00000272663 ENSG00000272677 ENSG00000272692 ENSG00000272693 ENSG00000272710 ENSG00000272721 ENSG00000272741 ENSG00000272752 ENSG00000272762 ENSG00000272772 ENSG00000272853 ENSG00000272869 ENSG00000272888 ENSG00000272894 ENSG00000272896 ENSG00000272916 ENSG00000272921 ENSG00000272933 ENSG00000272969 ENSG00000272980 ENSG00000272994 ENSG00000273025 ENSG00000273049 ENSG00000273084
ENSG00000273154 ENSG00000273184 ENSG00000273189 ENSG00000273217 ENSG00000273249 ENSG00000273269 ENSG00000273299 ENSG00000273341 ENSG00000273345 ENSG00000273432 ENSG00000273512 ENSG00000273537 ENSG00000273596 ENSG00000273677 ENSG00000273734 ENSG00000273784 ENSG00000274086 ENSG00000274259 ENSG00000274322 ENSG00000274430 ENSG00000274605 ENSG00000274760 ENSG00000274798 ENSG00000274874 ENSG00000275121
ENSG00000275198 ENSG00000275294 ENSG00000275559 ENSG00000275646 ENSG00000275674 ENSG00000275693 ENSG00000276087 ENSG00000276089 ENSG00000276116 ENSG00000276141 ENSG00000276302 ENSG00000276784 ENSG00000276805 ENSG00000276958 ENSG00000276991 ENSG00000277072 ENSG00000277108 ENSG00000277112 ENSG00000277142 ENSG00000277444 ENSG00000277502 ENSG00000277511 ENSG00000277524 ENSG00000277602 ENSG00000277782
ENSG00000277830 ENSG00000278013 ENSG00000278050 ENSG00000278077 ENSG00000278144 ENSG00000278451 ENSG00000278773 ENSG00000278778 ENSG00000278822 ENSG00000278905 ENSG00000278953 ENSG00000278982 ENSG00000278986 ENSG00000278993 ENSG00000278997 ENSG00000279031 ENSG00000279035 ENSG00000279048 ENSG00000279063 ENSG00000279122 ENSG00000279140 ENSG00000279161 ENSG00000279227 ENSG00000279257 ENSG00000279259
ENSG00000279283 ENSG00000279306 ENSG00000279322 ENSG00000279340 ENSG00000279393 ENSG00000279404 ENSG00000279407 ENSG00000279444 ENSG00000279491 ENSG00000279539 ENSG00000279584 ENSG00000279602 ENSG00000279605 ENSG00000279609 ENSG00000279613 ENSG00000279660 ENSG00000279708 ENSG00000279742 ENSG00000279753 ENSG00000279799 ENSG00000279840 ENSG00000279865 ENSG00000279877 ENSG00000279879 ENSG00000279886
ENSG00000279901 ENSG00000280050 ENSG00000280129 ENSG00000280132 ENSG00000280161 ENSG00000280177 ENSG00000280178 ENSG00000280187 ENSG00000280233 ENSG00000280277 ENSG00000280302 ENSG00000280326 ENSG00000280331 ENSG00000280344 ENSG00000280417 ENSG00000280426 ENSG00000280440 ENSG00000280530 ENSG00000280571 ENSG00000280607 ENSG00000280717 ENSG00000280744 ENSG00000280890 ENSG00000280893 ENSG00000280916
ENSG00000280987 ENSG00000281010 ENSG00000281126 ENSG00000281311 ENSG00000281348 ENSG00000281501 ENSG00000282381 ENSG00000282827 ENSG00000282836 ENSG00000282840 ENSG00000282995 ENSG00000282996 ENSG00000283023 ENSG00000283143 ENSG00000283189 ENSG00000283201 ENSG00000283208 ENSG00000283224 ENSG00000283245 ENSG00000283332 ENSG00000283352 ENSG00000283515 ENSG00000283549 ENSG00000283563 ENSG00000283577
ENSG00000283580 ENSG00000283590 ENSG00000283635 ENTPD1-AS1 ENTPD3-AS1 ENTPD5 ENTPD6 ENTPD7 ENTR1 ENTREP1 ENTREP3 ENY2 EOGT EOLA1 EOLA1-DT EOLA2 EOLA2-DT EOMES EP300 EP300-AS1 EP400 EP400P1 EPAS1 EPB41 EPB41L1
EPB41L2 EPB41L4B EPB41L5 EPC1 EPC1-AS1 EPC2 EPCIP-AS1 EPHA2 EPHA7 EPHB1 EPHB3 EPHB4 EPHB6 EPHX1 EPM2A EPM2A-DT EPM2AIP1 EPN1 EPN2 EPOR EPRS1 EPS8 EPS8L1 EPS8L2 EPSTI1
ERAL1 ERAP1 ERBB2 ERBB3 ERBIN ERC1 ERCC1 ERCC3 ERCC4 ERCC5 ERCC8 ERF ERG28 ERGIC1 ERGIC2 ERGIC3 ERH ERI1 ERI2 ERI3 ERICH1 ERICH6 ERICH6-AS1 ERLEC1 ERLIN1
ERMAP ERMARD ERMN ERMP1 ERN1 ERO1A ERP29 ERP44 ERRFI1 ERV3-1 ERVK3-1 ESAM ESAM-AS1 ESCO2 ESD ESF1 ESPL1 ESPN ESR2 ESRP2 ESS2 ESYT1 ESYT2 ETAA1 ETF1
ETFA ETFB ETFBKMT ETFDH ETNK1 ETNK1-DT ETS1 ETS2 ETV1 ETV2 ETV3 ETV4 EVC2 EVI5 EVI5L EVL EWSAT1 EWSR1 EXD1 EXD2 EXD3 EXO1 EXO5 EXOC1 EXOC2
EXOC3 EXOC3L1 EXOC4 EXOC5 EXOC6 EXOC7 EXOC8 EXOG EXOSC1 EXOSC10 EXOSC2 EXOSC3 EXOSC4 EXOSC5 EXOSC6 EXOSC8 EXOSC9 EXT1 EXT2 EXTL2 EXTL3 EXTL3-AS1 EYA3 EZH1 EZH2
EZR F12 F2R F2RL1 F8 FAABTP FAAP100 FAAP20 FAAP24 FABP5P3 FADD FADS1 FADS2 FAF1 FAF2 FAHD1 FAHD2A FAIM2 FALEC FAM107B FAM110A FAM111A FAM111A-DT FAM111B FAM117A
FAM117B FAM120A FAM120AOS FAM120B FAM131A FAM131B-AS2 FAM131C FAM133B FAM133GP FAM135A FAM13A FAM149B1 FAM151B FAM151B-DT FAM161A FAM162A FAM168A FAM168B FAM169BP FAM171A2 FAM174A FAM174A-DT FAM174C FAM185A FAM193A
FAM199X FAM204A FAM20B FAM20C FAM216A FAM217B FAM218A FAM219A FAM21EP FAM220A FAM221A FAM222A FAM222B FAM227A FAM227B FAM228B FAM234A FAM241B FAM24B FAM3C FAM43A FAM47E FAM50A FAM53A FAM66B
FAM66C FAM76A FAM76B FAM78A FAM78B FAM81A FAM86B1 FAM86B3P FAM86DP FAM86EP FAM86FP FAM86GP FAM86HP FAM86JP FAM86KP FAM91A1 FAN1 FANCA FANCB FANCD2 FANCE FANCG FANCI FANCL FANCM
FAR1 FAR2P2 FARP1 FARP2 FARS2 FARS2-AS2 FAS FASN FASTK FASTKD1 FASTKD2 FASTKD3 FASTKD4 FAU FAXDC2 FBF1 FBH1 FBLN7 FBN1 FBRS FBXL12 FBXL13 FBXL16 FBXL17 FBXL18
FBXL19 FBXL2 FBXL20 FBXL3 FBXL4 FBXL5 FBXL6 FBXL7 FBXL8 FBXL9P FBXO15 FBXO17 FBXO2 FBXO21 FBXO22 FBXO24 FBXO25 FBXO27 FBXO28 FBXO30 FBXO31 FBXO32 FBXO33 FBXO34 FBXO34-AS1
FBXO36 FBXO4 FBXO42 FBXO43 FBXO45 FBXO46 FBXO48 FBXO5 FBXO6 FBXO7 FBXO8 FBXO9 FBXW11 FBXW2 FBXW5 FBXW7 FBXW8 FBXW9 FCHO1 FCHO2 FCHSD2 FCRLA FCSK FDFT1 FDPS
FDX1 FDXACB1 FDXR FEM1A FEN1 FENDRR FER FER1L4 FERRY3 FEZF2 FGD3 FGD4 FGD5-AS1 FGD6 FGF1 FGF14-AS2 FGF14-IT1 FGF18 FGF22 FGF8 FGF9 FGFR2 FGFR3 FGGY FH
FHDC1 FHIP1A FHIP1A-DT FHIP1B FHIP2A FHIP2B FHIT FHL1 FHL1P1 FHL2 FHL3 FHOD1 FIBP FICD FIGNL1 FILIP1 FILIP1L FIRRE FIRRM FIS1 FITM2 FIZ1 FJX1 FKBP10 FKBP11
FKBP15 FKBP1A FKBP2 FKBP3 FKBP4 FKBP5 FKBP9 FKBPL FKRP FKTN FKTN-AS1 FLAD1 FLCN FLI1 FLII FLJ13224 FLJ30679 FLJ33534 FLJ38576 FLNA FLNC-AS1 FLOT1 FLOT2 FLRT2 FLRT2-AS1
FLRT3 FLT1 FLT3LG FLVCR1 FLVCR1-DT FLYWCH1 FLYWCH2 FMC1 FMC1-LUC7L2 FMN2 FMNL2 FMNL3 FMO4 FMR1 FN1 FN3K FN3KRP FNBP1 FNBP4 FNDC1 FNDC11 FNDC3A FNDC3B FNIP1 FNTA
FNTB FO704657.1 FOCAD FOCAD-AS1 FOS FOSL1 FOSL2 FOXA1 FOXA3 FOXD1 FOXF1 FOXJ1 FOXJ2 FOXJ3 FOXK2 FOXM1 FOXN2 FOXO1B FOXO3 FOXP1 FOXP4 FOXP4-AS1 FOXQ1 FOXRED1 FOXRED2
FPGS FPGT FPGT-TNNI3K FRA10AC1 FRAS1 FRAT1 FRAT2 FRG1 FRG1-DT FRG1BP FRG1CP FRG1HP FRK FRMD3 FRMD5 FRMD8 FRMPD1 FRRS1 FRS2 FRS3 FRYL FSAF1 FSCN1 FSD1 FSD1L
FSD2 FSIP1 FSIP2 FST FSTL3 FTCD FTH1 FTSJ1 FTSJ3 FUBP1 FUBP3 FUCA1 FUCA2 FUNDC2 FUOM FURIN FUT8 FUZ FXN FXR1 FXR2 FYCO1 FYTTD1 FZD1 FZD2
FZD3 FZD4 FZD4-DT FZD5 FZD8 FZD9 FZR1 G2E3 G3BP1 G3BP2 G6PC3 G6PD GAA GAB1 GABARAP GABARAPL1 GABARAPL2 GABBR1 GABBR2 GABPA GABPB1 GABPB2 GAD1 GADD45A GADD45GIP1
GADL1 GAK GALC GALE GALK2 GALNS GALNT1 GALNT10 GALNT11 GALNT12 GALNT18 GALNT2 GALNT7-DT GALT GAMT GAN GANAB GANC GAP43 GAPDH GAPVD1 GAR1 GAR1-DT GAREM1 GAREM2
GARNL3 GARS1 GAS1 GAS1RR GAS2 GAS2L1 GAS2L3 GAS6 GAS6-DT GAS7 GASK1A GASK1B-AS1 GATA2 GATA3 GATA3-AS1 GATA6 GATA6-AS1 GATAD1 GATAD2A GATB GATC GATD1 GATD1-DT GATM GBA1
GBA1LP GBA2 GBF1 GBGT1 GBX1 GCA GCAT GCC2 GCC2-AS1 GCFC2 GCHFR GCLC GCLM GCN1 GCNT1 GCSH GDAP1 GDE1 GDF15 GDF5 GDI1 GDI2 GDPD5 GDPGP1 GEM
GEMIN2 GEMIN4 GEMIN5 GEMIN6 GEMIN7 GEN1 GET1 GET3 GET4 GFER GFI1B GFM1 GFM2 GFOD1 GFPT1 GFPT2 GFRA1 GFRA2 GFUS GGA1 GGA2 GGA3 GGCT GGCX GGH
GGPS1 GGT7 GH1 GHET1 GHITM GHRHR GID4 GID8 GIGYF2 GIN1 GINS1 GINS2 GINS3 GINS4 GIPC1 GIPC2 GJC1 GJC3 GK GK5 GKAP1 GLB1 GLB1L GLCCI1 GLCE
GLE1 GLG1 GLI1 GLI2 GLI3 GLI4 GLIPR2 GLIS2 GLIS2-AS1 GLIS3 GLMN GLMP GLO1 GLOD4 GLRA1 GLRX2 GLRX3 GLRX5 GLS GLS2 GLT8D1 GLT8D2 GLTC1 GLTP GLUD1
GLUD1P2 GLUD1P3 GLUD2 GLUL GLYATL1 GLYATL1-AS1 GLYCTK GLYR1 GMCL1 GMDS GMDS-DT GMEB1 GMEB2 GMFB GMFG GMNN GMPPA GMPR GMPR2 GMPS GNA11 GNA12 GNA13 GNA15-DT GNAI1
GNAI2 GNAI3 GNAL GNAO1 GNAO1-DT GNAQ GNAS GNAZ GNB1 GNB1-DT GNB1L GNB2 GNB4 GNE GNG10 GNG2 GNL1 GNL2 GNL3 GNPAT GNPDA1 GNPDA2 GNPTAB GNPTG GNS
GOLGA3 GOLGA5 GOLGA7 GOLGA8A GOLGA8B GOLGB1 GOLIM4 GOLM2 GOLPH3 GOLPH3L GOLT1B GON4L GON7 GOPC GORAB GORAB-AS1 GORASP1 GORASP2 GOSR1 GOSR2 GOT1 GOT1-DT GOT2 GPAA1 GPALPP1
GPAM GPANK1 GPAT3 GPAT4 GPATCH11 GPATCH2L GPATCH3 GPATCH4 GPATCH8 GPBP1 GPBP1L1 GPC1 GPCPD1 GPD1L GPD2 GPER1 GPHA2 GPHN GPHRA GPHRB GPI GPKOW GPLD1 GPN1 GPN3
GPR107 GPR108 GPR137 GPR137C GPR146 GPR153 GPR155 GPR158 GPR160 GPR161 GPR162 GPR176 GPR176-DT GPR180 GPR19 GPR199P GPR3 GPR37 GPR63 GPRC5A GPRC5B GPRC5D-AS1 GPS1 GPS2 GPSM1
GPSM2 GPSM3 GPT2 GPX1 GPX4 GPX8 GRAMD1A GRAMD1B GRAMD1C GRAMD2B GRB2 GRB7 GRHL1 GRHPR GRIFIN GRIK4 GRIN1 GRIN2A GRIN3B GRINA GRIPAP1 GRK2 GRK4 GRK5 GRK6
GRM1 GRM2 GRM8 GRN GRPEL1 GRPEL2 GRSF1 GRTP1 GS1-24F4.2 GSAP GSDMD GSE1 GSK3A GSK3B GSK3B-DT GSPT1 GSR GSTA4 GSTCD GSTK1 GSTM4 GSTO1 GSTP1 GSTZ1 GSX1
GTF2A1 GTF2A1-AS1 GTF2B GTF2E2 GTF2F1 GTF2F2 GTF2H1 GTF2H3 GTF2H4 GTF2H5 GTF2I GTF2IP1 GTF2IP12 GTF2IRD1 GTF3A GTF3C1 GTF3C2 GTF3C2-AS2 GTF3C3 GTF3C4 GTF3C5 GTF3C6 GTPBP1 GTPBP2 GTPBP3
GTPBP6 GTPBP8 GTSE1 GTSE1-DT GUCD1 GUCY1A2 GUCY1B1 GUF1 GUK1 GUSB GUSBP1 GUSBP11 GUSBP2 GVQW3 GXYLT1 GYPC GYS1 GZF1 H1-10 H1-4 H1-5 H1-9P H2AC11 H2AC12 H2AC13
H2AC15 H2AC16 H2AC17 H2AC20 H2AC21 H2AC6 H2AX H2AZ1 H2AZ2 H2AZ2-DT H2BC11 H2BC12 H2BC13 H2BC15 H2BC16P H2BC17 H2BC18 H2BC21 H2BC4 H2BC5 H2BC6 H2BC9 H3-3A H3-3B H3C10
H3C12 H3C4 H3C6 H3C9P H3P41 H4C1 H4C11 H4C13 H4C2 H4C3 H4C4 H4C5 H4C6 H4C8 H6PD HACD1 HACD2 HACD3 HACE1 HACL1 HACL2 HADH HADHA HADHB HAGH
HAGHL HAND2 HAND2-AS1 HAPLN1 HAPLN3 HARBI1 HAS2-AS1 HAS3 HASPIN HAT1 HAUS1 HAUS2 HAUS4 HAUS5 HAUS5-DT HAUS7 HAUS8 HAVCR1 HAVCR2 HAX1 HBEGF HBP1 HBS1L HCCS HCCS-DT
HCFC1 HCFC1R1 HCFC2 HCG15 HCG25 HCG27 HCN3 HCP5 HDAC10 HDAC11 HDAC11-AS1 HDAC2 HDAC3 HDAC4 HDAC4-AS1 HDAC5 HDAC6 HDAC7 HDAC8 HDGF HDGFL2 HDGFL3 HDHD2 HDHD3 HDHD5
HDHD5-AS1 HDIP1 HDLBP HEATR1 HEATR4 HEATR5A HEATR5A-DT HEATR5B HEATR6 HEBP1 HEBP2 HECA HECTD1 HECTD3 HECTD4 HECW2 HELB HELLS HELQ HELZ HEMGN HEMK1 HEMK2 HERC1 HERC2P2
HERC3 HERC4 HERPUD1 HERPUD2 HERPUD2-AS1 HES2 HES4 HESX1 HEXA HEXA-AS1 HEXB HEXD HEXIM1 HEXIM2 HEY2 HEY2-AS1 HFM1 HGD HGFAC HGH1 HGS HHAT HHEX HIBADH HIBCH
HIC1 HIF1A HIF1A-AS3 HIF1AN HIGD1A HIGD2A HIKESHI HILPDA HILPDA-AS1 HINFP HINT2 HINT3 HIP1 HIP1R HIPK1 HIPK1-AS1 HIPK2 HIPK3 HIRA HIRIP3 HIST1H3B HIVEP1 HIVEP3 HJURP HJV
HK1 HK2 HK2-DT HLA-DMA HLA-J HLCS HLF HLTF HLX HM13 HM13-AS1 HMBS HMCES HMCN1 HMG20A HMG20B HMGA1 HMGA2 HMGB1 HMGB2 HMGB3 HMGB3P22 HMGCL HMGCR HMGCS1
HMGN1 HMGN2 HMGN4 HMGXB4 HMMR HMOX2 HMSD HMX3 HNF4G HNRNPA0 HNRNPA1 HNRNPA2B1 HNRNPA3 HNRNPAB HNRNPC HNRNPD HNRNPDL HNRNPF HNRNPH1 HNRNPH3 HNRNPK HNRNPL HNRNPLL HNRNPM HNRNPR
HNRNPU HNRNPUL1 HNRNPUL2 HNRNPUL2-BSCL2 HOMER1 HOMER2 HOMEZ HOOK2 HOOK3 HOXA10-HOXA9 HOXA13 HOXA4 HOXA5 HOXA6 HOXB-AS1 HOXB2 HOXB3 HOXB4 HOXB5 HOXB6 HOXC10 HOXD8 HP1BP3 HPCA HPCAL1
HPDL HPF1 HPGD HPN HPRT1 HPS1 HPS3 HPS4 HPS5 HRAS HRH1 HRK HROB HS1BP3 HS2ST1 HS6ST1 hsa-mir-423 HSBP1 HSCB HSD11B1L HSD11B2 HSD17B11 HSD17B12 HSD17B6 HSD17B8
HSD3B7 HSDL1 HSDL2 HSF2 HSF2BP HSF4 HSP90AA1 HSP90AB1 HSP90AB2P HSP90B1 HSPA12A HSPA14 HSPA1A HSPA1B HSPA1L HSPA2 HSPA2-AS1 HSPA4L HSPA6 HSPA8 HSPA9 HSPB1 HSPB6 HSPB8 HSPB9
HSPBAP1 HSPBP1 HSPD1 HSPE1 HSPE1-MOB4 HSPG2 HSPH1 HTATIP2 HTATSF1 HTD2 HTR1E HTR5A HTRA2 HTT HTT-AS HUNK HUS1 HYAL1 HYAL2 HYAL3 HYCC1 HYCC2 HYKK HYLS1 HYOU1
IAH1 IARS1 IBA57 IBA57-DT ICA1 ICA1L ICAM3 ICAM5 ICE1 ICE2 ICMT ICMT-DT ID2 ID4 IDE IDH1 IDH1-AS1 IDH2 IDH3A IDH3B IDI1 IDNK IDS IDUA IER2
IER3IP1 IER5 IER5L IFFO1 IFFO2 IFI16 IFI27L1 IFI35 IFI6 IFIH1 IFITM10 IFITM3 IFNAR1 IFNAR2 IFNGR1 IFNGR2 IFRD1 IFRD2 IFT122 IFT140 IFT172 IFT20 IFT22 IFT25 IFT27
IFT38 IFT43 IFT46 IFT52 IFT54 IFT56 IFT57 IFT80 IFT88 IFTAP IGF1R IGF2BP1 IGF2BP2 IGF2BP3 IGF2R IGFBP3 IGFBP6 IGFBP7 IGFL4 IGFLR1 IGHMBP2 IGKV6D-41 IGLV1-47 IGLV1-51 IGLV6-57

Factor: RB1 (RB transcriptional corepressor 1)
